Relations of Homo sapiens TICAM2 in curated interaction databases, through Pathway Commons

TICAM2 interacts with ACVR2A (BioGRID) [PMID 33961781]; AGER (IntAct) [PMID 21829704]; AXL (BioGRID) [PMID 33961781]; BMPR1A (BioGRID) [PMID 33961781]; BSCL2 (BioGRID) [PMID 33961781]; CD79A (BioGRID) [PMID 33961781]; ERBB2 (BioGRID) [PMID 33961781]; FTH1 (BioGRID) [PMID 21988832]; IL1R1 (BIND/IntAct/BioGRID/HPRD) [PMID 12721283]; IL1RAP (BIND/IntAct/BioGRID/HPRD) [PMID 12721283]; IRAK1 (HPRD) [PMID 12721283]; IRAK2 (BIND/HPRD) [PMID 12721283]; IRAK3 (BIND/HPRD) [PMID 12721283]; IRAK4 (HPRD) [PMID 12721283]; IRF3 (HPRD) [PMID 14517278]; IRF7 (HPRD) [PMID 14517278]; JAK1 (BioGRID) [PMID 33961781]; MEOX2 (IntAct/BioGRID) [PMID 25416956]; NTAQ1 (IntAct/BioGRID) [PMID 32296183]; OPN1LW (HPRD) [PMID 14517278]; PDPK1 (BioGRID) [PMID 31980649]; PIAS2 (IntAct/BioGRID) [PMID 21988832]; PLCD3 (BioGRID) [PMID 33961781]; PRKCE (IntAct/DIP) [PMID 16757566]; RAB5A (BioGRID) [PMID 31980649].
TICAM2 interacts with RHBDF2 (BioGRID) [PMID 33961781]; RPN2 (BioGRID) [PMID 36168628]; SARM1 (IntAct/BioGRID) [PMID 17258210, 26592460]; SMAD4 (BioGRID) [PMID 31932471]; TICAM1 (BIND/IntAct/BioGRID/HPRD) [PMID 12721283, 14519765, 25736436, 31511519]; TIRAP (BIND/IntAct/BioGRID/HPRD) [PMID 12721283]; TLR3 (HPRD) [PMID 14519765]; TLR4 (IntAct/BioGRID/HPRD) [PMID 14519765, 17258210, 18221795, 21829704, 21903422, 25736436 and 1 more]; TRAF6 (BIND/IntAct/BioGRID/HPRD) [PMID 12721283, 24812060]; TRIM25 (BioGRID) [PMID 29117863]; TRIM67 (BioGRID) [PMID 36215168]; VIRMA (BioGRID) [PMID 29507755]; ZRANB1 (BioGRID) [PMID 35944360].
TICAM2 is in a complex with TICAM1 (CORUM) [PMID 14519765]; TLR4 (CORUM) [PMID 14519765].